normal growth during cellular response to freezing
Schizosaccharomyces pombe, PomBase single-locus phenotype annotations

A cell population growth phenotype in which vegetative cells grow normally (i.e. indistinguishably from wild type) during a cellular response to freezing conditions.

Identifier: FYPO:0001454
Synonyms: normal cell population growth during cellular response to freezing; normal vegetative cell population growth during cellular response to freezing
Parent terms: is a normal vegetative cell population growth

Genes whose perturbation gives this phenotype (3):
- tps1 (alpha,alpha-trehalose-phosphate synthase (UDP-forming)): tps1delta (deletion, cell growth assay) PMID:10223994
- SPOM_SPAC977.17 (MIP superfamily protein): aqp1delta (deletion, cell growth assay) PMID:16254446
- ntp1 (alpha,alpha-trehalase Ntp1): ntp1delta (deletion, cell growth assay) PMID:10223994
